Disease: intellectual developmental disorder, X-linked, syndromic, Shashi type
Species: Homo sapiens
Database: GenCC gene-disease validity submissions
Identifier: MONDO:0010277

Genes (1):
- RBMX (RNA binding motif protein X-linked): moderate (x-linked, Ambry Genetics); limited (unknown, Labcorp Genetics (formerly Invitae)) PMID:25256757; moderate (x-linked, PanelApp Australia) PMID:25256757 PMID:34260915; supportive (x-linked recessive, Orphanet) PMID:25256757 PMID:34260915
